# Memory T cell, Blood, Leukemia

Organism: Homo sapiens
Source: CellMarker 2.0
Tissue: Blood
Condition: Leukemia

Marker genes (3):
- CCR7 (C-C motif chemokine receptor 7): experiment (PMID 33278564)
- CD44 (CD44 molecule (IN blood group)): experiment (PMID 33278564)
- SELL (selectin L): reported as CD62L; experiment (PMID 33278564)

Cell Ontology: CL:0000813
Papers: Single-Cell Transcriptomic Analysis Reveals BCMA CAR-T Cell Dynamics in a Patient with Refractory Primary Plasma Cell Leukemia. Molecular therapy : the journal of the American Society of Gene Therapy 2020 (PMID 33278564)
